Organism: Rattus norvegicus
Source: Reactome, Enrichment Map gene sets
Note: members projected from human orthologs

Genes (118):
- Ddx5 (DEAD-box helicase 5)
- H2az2 (H2A.Z variant histone 2)
- Erbb4 (erb-b2 receptor tyrosine kinase 4)
- Akt2 (AKT serine/threonine kinase 2)
- Strn (striatin)
- Mmp2 (matrix metallopeptidase 2)
- Cav2 (caveolin 2)
- Mmp7 (matrix metallopeptidase 7)
- Prmt1 (protein arginine methyltransferase 1)
- H2bc1 (H2B clustered histone 1)
- Tle3 (TLE family member 3, transcriptional corepressor)
- Nrip1 (nuclear receptor interacting protein 1)
- Ptges3 (prostaglandin E synthase 3)
- Hsp90aa1 (heat shock protein 90 alpha family class A member 1)
- Cdkn1b (cyclin-dependent kinase inhibitor 1B)
- Ppp5c (protein phosphatase 5, catalytic subunit)
- Hbegf (heparin-binding EGF-like growth factor)
- Gnat3 (G protein subunit alpha transducin 3)
- Kras (KRAS proto-oncogene, GTPase)
- Mmp9 (matrix metallopeptidase 9)
- Gtf2f2 (general transcription factor IIF subunit 2)
- H2ac10 (H2A clustered histone 10)
- Zdhhc7 (zDHHC palmitoyltransferase 7)
- Polr2a (RNA polymerase II subunit A)
- Pik3ca (phosphatidylinositol-4,5-bisphosphate 3-kinase, catalytic subunit alpha)
- Fkbp5 (FKBP prolyl isomerase 5)
- H3f3b (H3.3 histone B)
- Zdhhc21 (zDHHC palmitoyltransferase 21)
- Egfr (epidermal growth factor receptor)
- Gtf2a2 (general transcription factor 2A subunit 2)
- S1pr3 (sphingosine-1-phosphate receptor 3)
- Ccnt1 (cyclin T1)
- Mapk1 (mitogen activated protein kinase 1)
- Pik3r2 (phosphoinositide-3-kinase regulatory subunit 2)
- Akt3 (AKT serine/threonine kinase 3)
- Ncoa1 (nuclear receptor coactivator 1)
- Gnai3 (G protein subunit alpha i3)
- Tbp (TATA box binding protein)
- H2ac4 (H2A clustered histone 4)
- Yy1 (YY1 transcription factor)
- Pdpk1 (3-phosphoinositide dependent protein kinase-1)
- Igf1r (insulin-like growth factor 1 receptor)
- Greb1 (growth regulating estrogen receptor binding 1)
- Shc1 (SHC adaptor protein 1)
- Polr2i (RNA polymerase II subunit I)
- Prkcz (protein kinase C, zeta)
- Tgfa (transforming growth factor alpha)
- Hras (HRas proto-oncogene, GTPase)
- ENSRNOG00000066901
- Ncoa3 (nuclear receptor coactivator 3)
- Atf2 (activating transcription factor 2)
- Ptk2 (protein tyrosine kinase 2)
- Pik3r3 (phosphoinositide-3-kinase regulatory subunit 3)
- H4c1 (H4 clustered histone 1)
- Calm3 (calmodulin 3)
- H2ax (H2A.X variant histone)
- H3c15 (H3 clustered histone 15)
- Crebbp (CREB binding lysine acetyltransferase)
- Runx1 (RUNX family transcription factor 1)
- Kdm4b (lysine demethylase 4B)
- Kat5 (lysine acetyltransferase 5)
- Carm1 (coactivator-associated arginine methyltransferase 1)
- Gtf2f1 (general transcription factor IIF subunit 1)
- Pik3r1 (phosphoinositide-3-kinase regulatory subunit 1)
- Hist1h2bo (histone cluster 1 H2B family member O)
- Hist1h2bc
- Src (SRC proto-oncogene, non-receptor tyrosine kinase)
- Gnai2 (G protein subunit alpha i2)
- Cited1 (Cbp/p300 interacting transactivator with ED-rich tail 1)
- LOC120098305 (DNA-directed RNA polymerases I, II, and III subunit RPABC3-like)
- Polr2c (RNA polymerase II subunit C)
- Nos3 (nitric oxide synthase 3)
- Pgr (progesterone receptor)
- Xpo1 (exportin 1)
- Ereg (epiregulin)
- ENSRNOG00000062927
- Polr2d (RNA polymerase II subunit D)
- Ep300 (EP300 lysine acetyltransferase)
- Gtf2a1 (general transcription factor 2A subunit 1)
- Foxa1 (forkhead box A1)
- Fkbp4 (FKBP prolyl isomerase 4)
- Fos (Fos proto-oncogene, AP-1 transcription factor subunit)
- Akt1 (AKT serine/threonine kinase 1)
- Pou2f1 (POU class 2 homeobox 1)
- Polr2f (RNA polymerase II, I and III subunit F)
- Cbfb (core-binding factor subunit beta)
- H2bc12 (H2B clustered histone 12)
- Hsp90ab1 (heat shock protein 90 alpha family class B member 1)
- Gnai1 (G protein subunit alpha i1)
- Hist1h2bq (histone cluster 1 H2B family member Q)
- H2ab2 (H2A.B variant histone 2)
- Cdk9 (cyclin-dependent kinase 9)
- H2bc27 (H2B clustered histone 27)
- Polr2j (RNA polymerase II subunit J)
- H2aj (H2A.J histone)
- Jun (Jun proto-oncogene, AP-1 transcription factor subunit)
- Sphk1 (sphingosine kinase 1)
- Cav1 (caveolin 1)
- Kat2b (lysine acetyltransferase 2B)
- Polr2g (RNA polymerase II subunit G)
- H2ac18 (H2A clustered histone 18)
- Egf (epidermal growth factor)
- Kdm1a (lysine demethylase 1A)
- Uhmk1 (U2AF homology motif kinase 1)
- Btc (betacellulin)
- Gata3 (GATA binding protein 3)
- Zfp217 (zinc finger protein 217)
- Foxo3 (forkhead box O3)
- AC109542.1
- Mmp3 (matrix metallopeptidase 3)
- Nras (NRAS proto-oncogene, GTPase)
- Esr1 (estrogen receptor 1)
- Nr5a2 (nuclear receptor subfamily 5, group A, member 2)
- Polr2b (RNA polymerase II subunit B)
- Hdac1 (histone deacetylase 1)
- Areg (amphiregulin)
- Esr2 (estrogen receptor 2)
- Polr2e (RNA polymerase II, I and III subunit E)

Pathway: ESR-mediated signaling
Identifier: 10185041
